GO term: negative regulation of voltage-gated calcium channel activity
Species: Rattus norvegicus
Database: Gene Ontology annotations
Description: Any process that stops, prevents or reduces the frequency, rate or extent of voltage-gated calcium channel activity.
Identifier: GO:1901386
Synonyms: down regulation of depolarization-activated voltage gated calcium channel activity; down regulation of depolarization-activated voltage-gated calcium channel; down regulation of depolarization-activated voltage-gated calcium channel activity; down regulation of voltage gated calcium channel activity; down regulation of voltage-dependent calcium channel activity; down regulation of voltage-gated calcium channel activity
Parent terms: is a negative regulation of calcium ion transmembrane transporter activity; is a regulation of voltage-gated calcium channel activity
Child terms with annotated genes: negative regulation of high voltage-gated calcium channel activity (3)
Aspect: biological process
Evidence codes: IMP mutant phenotype

Genes annotated directly (1):
- Fmr1 (fragile X messenger ribonucleoprotein 1): involved in, IMP PMID:24709664

Further genes annotated to more specific terms (3):
Calm3 Calm2 Calm1
